Organism: Homo sapiens
Source: Harmonizome dataset TargetScan Predicted Conserved microRNA Targets
Set type: microRNA
Association: target gene-microRNA associations predicted using conserved miRNA seed sequences
Measurement: association by computational motif search

Genes (134):
RUSC1, ZRANB1, SLC35E3, CELF1, PLEKHS1, DOCK3, VSNL1, CALM3, FGFR2, CTBP2, PSMC4, SMAD2, SLC28A3, TYRO3, APOA4, USP48, UBA6, ACSL6, GCSAM, PDK3, VAMP1, EXT1, MAP2K3, DUSP3, MCAM,
CDK19, ANKRD52, NKD1, TRAF4, HUWE1, GMEB1, SZRD1, AKAP6, CCDC32, ARHGAP32, AFF1, PAN2, EYA3, KANK4, DNAAF9, NRK, SLC25A43, MRPL35, YWHAZ, LIN28A, OST4, PJA2, LHX6, ELOA, STAC2,
TMEM106B, UBXN1, CTPS1, SLC4A4, KRR1, SCN4B, TNPO3, SEMA5A, RETREG2, TMEM258, USP15, FBXO11, RUSC2, HMGA1, UBAP2L, NPTX1, GLG1, VAPA, HNRNPA3, VPS54, CACNA1B, CBL, ZNF2, POU4F1, STIM1,
RASL10B, SYNC, UBN2, RHO, NR3C2, MMAB, ZDHHC9, ENSA, KCNK3, ZIC1, RPS6KA3, MRPS25, TRPS1, ATRX, EIF4E3, C2CD2L, STRBP, STAMBP, KCNN3, FBXO28, TMEM164, LIMD2, RAD23A, GPA33, KDM7A,
RIOX2, GRIK3, MXD1, SMCHD1, ZNF740, SORBS1, ONECUT2, MED1, SOCS3, FBXO41, GLIS2, ENTPD1, FAM120C, RANBP10, MAST3, MEF2D, CACNA1C, ZNF704, BACE1, RIMS3, MDGA1, MIDEAS, SMAD4, CNP, KCNS1,
CALN1, CBX5, GFRA1, FLT1, MTF1, BICD2, KLF13, BMP8A, ABHD2

Gene set: hsa-miR-4298
Link: http://www.targetscan.org/cgi-bin/targetscan/vert_70/targetscan.cgi?mirg=hsa-miR-4298
